# PMC5884424-NIHMS74384-supplement-Supplementary Table 8.Xlsx-Deg MLP Vs MPP up-Unnamed 0

Organism: Homo sapiens
Source: Enrichr library Rummagene signatures
Set type: gene sets mined from supplementary tables of open-access papers
Resource: https://rummagene.com/

Labelled up (192):
ABCG2, ACY3, ADGRE1, ADGRE2, ADGRE5, ADGRG5, ADTRP, AFF1, AIF1, ANKS3, ARHGAP25, ARHGAP27, ARRB2, ATAD3A, ATAD3B, ATAD3C, ATF7IP2, ATPAF1, BAHCC1, BAK1, BCL2, BRIX1, C2CD2L, CARD19, CARF,
CBX4, CCHCR1, CCR9, CD22, CD3E, CD72, CD83, CD99, CELF1, CENPO, CLNK, CMC2, CNOT1, COTL1, CPSF4, CXCL16, CXCR4, CXXC5, CYFIP2, CYTH1, DAZAP1, DGKQ, DIPK1A, DNM1, DOCK1,
DOK2, DTX3, DUSP1, DUSP10, DVL2, EIF3A, EIF4A1, EVL, FAM133A, FAM133B, FAT3, FBXO45, FDFT1, FMNL3, FOSB, FURIN, GBGT1, GMIP, GNAS, GNG2, H3-3A, H3-5, HCST, HERPUD1, HHLA1,
HIVEP3, HLA-DMB, HMGCS1, HNRNPUL1, HOXA5, HVCN1, IFFO2, IL17RA, IL2RG, IL6R, INO80, IRF8, ITGB2, ITM2C, JCHAIN, JUND, KCNAB2, KDM2A, KIAA2013, LDLRAD4, LEF1, LRRC43, LSAMP, LSP1, LST1,
LUC7L3, LY96, MAP3K7CL, MAP4K4, MDGA2, MEF2D, MEX3C, MID1IP1, MME, MSR1, MZB1, NCDN, NFKBIA, NKG7, NOTCH3, NPTX2, NSUN2, NUFIP2, OCEL1, OTUD1, PACSIN1, PALD1, PCDH12, PFKFB2, PIM2,
PITHD1, PLA2G15, PLXNA2, PPP1R18, PRKCB, PRSS1, PRSS2, PRSS3, PRSS3P2, PTGER4, PTPN2, RAMAC, RAMACL, RANBP10, RBM14, RBM14-RBM4, RGS1, RHOH, RHOT2, RRP9, RUNX3, SACK1D, SATB1, SCN3A, SEMA3C,
SH2D3C, SLC15A4, SLC2A5, SLC30A1, SLC30A5, SLC38A1, SLC4A4, SLITRK5, SMIM3, SMYD2, SNRNP70, SON, SOX4, SPAG5, SPECC1, SPINK2, SPNS3, SSBP3, SSH2, STX16, SYK, TBC1D32, TCF3, TET1, TEX261,
TFE3, TMEM156, TNFAIP3, TOP3A, TRAT1, TSSC4, TTC13, TTC7A, TYROBP, UHRF1, VAMP2, VHL, WDR53, XPO1, ZBTB18, ZC3H13, ZFAND2A

Study: PMC5884424
